Carcinoma, Endometrioid
Homo sapiens, Enrichr library DisGeNET

Set type: genes associated with a disease
Resource: https://www.disgenet.org

Genes (113):
- S100A4 (S100 calcium binding protein A4)
- MSH6 (mutS homolog 6)
- DNMT3B (DNA methyltransferase 3 beta)
- SMARCB1 (SWI/SNF related BAF chromatin remodeling complex subunit B1)
- TP53 (tumor protein p53)
- MIR206 (microRNA 206)
- RBP1 (retinol binding protein 1)
- BRAF (B-Raf proto-oncogene, serine/threonine kinase)
- ESR2 (estrogen receptor 2)
- APC (APC regulator of Wnt signaling pathway)
- IGFBP3 (insulin like growth factor binding protein 3)
- ETV5 (ETS variant transcription factor 5)
- NFE2L2 (NFE2 like bZIP transcription factor 2)
- ZEB1 (zinc finger E-box binding homeobox 1)
- LAMC1 (laminin subunit gamma 1)
- AFDN (afadin, adherens junction formation factor)
- ELAPOR1 (endosome-lysosome associated apoptosis and autophagy regulator 1)
- MIR143 (microRNA 143)
- ERBB2 (erb-b2 receptor tyrosine kinase 2)
- ARID1A (AT-rich interaction domain 1A)
- ENO2 (enolase 2)
- CCN1 (cellular communication network factor 1)
- PIK3CD (phosphatidylinositol-4,5-bisphosphate 3-kinase catalytic subunit delta)
- TYMP (thymidine phosphorylase)
- RUNX1 (RUNX family transcription factor 1)
- IRF1 (interferon regulatory factor 1)
- MLH1 (mutL homolog 1)
- HIF1A (hypoxia inducible factor 1 subunit alpha)
- KIT (KIT proto-oncogene, receptor tyrosine kinase)
- ABCC1 (ATP binding cassette subfamily C member 1 (ABCC1 blood group))
- SMARCA1 (SNF2 related chromatin remodeling ATPase 1)
- SPPL3 (signal peptide peptidase like 3)
- PAK1 (p21 (RAC1) activated kinase 1)
- SFRP5 (secreted frizzled related protein 5)
- NME1 (NME/NM23 nucleoside diphosphate kinase 1)
- KLK6 (kallikrein related peptidase 6)
- PIK3CB (phosphatidylinositol-4,5-bisphosphate 3-kinase catalytic subunit beta)
- TGFB1 (transforming growth factor beta 1)
- EZR (ezrin)
- MSH3 (mutS homolog 3)
- GABPA (GA binding protein transcription factor subunit alpha)
- WT1 (WT1 transcription factor)
- SLC2A1 (solute carrier family 2 member 1)
- SPARC (secreted protein acidic and cysteine rich)
- ACTN1 (actinin alpha 1)
- TERT (telomerase reverse transcriptase)
- CD24 (CD24 molecule)
- PRKAA2 (protein kinase AMP-activated catalytic subunit alpha 2)
- OLFM4 (olfactomedin 4)
- MUC5AC (mucin 5AC, oligomeric mucus/gel-forming)
- SFRP1 (secreted frizzled related protein 1)
- CDKN2A (cyclin dependent kinase inhibitor 2A)
- PCDH10 (protocadherin 10)
- IGF2BP2 (insulin like growth factor 2 mRNA binding protein 2)
- PTEN (phosphatase and tensin homolog)
- IGF2BP3 (insulin like growth factor 2 mRNA binding protein 3)
- HMOX1 (heme oxygenase 1)
- PIK3CG (phosphatidylinositol-4,5-bisphosphate 3-kinase catalytic subunit gamma)
- MCM2 (minichromosome maintenance complex component 2)
- MIR205 (microRNA 205)
- DCC (DCC netrin 1 receptor)
- CD200R1 (CD200 receptor 1)
- LHCGR (luteinizing hormone/choriogonadotropin receptor)
- HCRTR2 (hypocretin receptor 2)
- CDH1 (cadherin 1)
- SPP1 (secreted phosphoprotein 1)
- IL6 (interleukin 6)
- ALDH1A1 (aldehyde dehydrogenase 1 family member A1)
- PGR (progesterone receptor)
- AHR (aryl hydrocarbon receptor)
- MIR145 (microRNA 145)
- FBXW7 (F-box and WD repeat domain containing 7)
- BCL2 (BCL2 apoptosis regulator)
- HCRT (hypocretin neuropeptide precursor)
- IL2RA (interleukin 2 receptor subunit alpha)
- MSH2 (mutS homolog 2)
- NBR1 (NBR1 autophagy cargo receptor)
- DEPDC1 (DEP domain containing 1)
- MSLN (mesothelin)
- AQP1 (aquaporin 1 (Colton blood group))
- CTNNB1 (catenin beta 1)
- PPP2R1A (protein phosphatase 2 scaffold subunit Aalpha)
- CTLA4 (cytotoxic T-lymphocyte associated protein 4)
- SDF4 (stromal cell derived factor 4)
- SHBG (sex hormone binding globulin)
- MUC16 (mucin 16, cell surface associated)
- EMSY (EMSY transcriptional repressor, BRCA2 interacting)
- EGFR (epidermal growth factor receptor)
- POLE (DNA polymerase epsilon, catalytic subunit)
- MAP2K4 (mitogen-activated protein kinase kinase 4)
- CLDN7 (claudin 7)
- BTRC (beta-transducin repeat containing E3 ubiquitin protein ligase)
- CIC (capicua transcriptional repressor)
- MUC2 (mucin 2, oligomeric mucus/gel-forming)
- ING4 (inhibitor of growth family member 4)
- MDM4 (MDM4 regulator of p53)
- PIK3CA (phosphatidylinositol-4,5-bisphosphate 3-kinase catalytic subunit alpha)
- MAP2K7 (mitogen-activated protein kinase kinase 7)
- KRAS (KRas proto-oncogene, GTPase)
- IMMP2L (inner mitochondrial membrane peptidase subunit 2)
- MRC1 (mannose receptor C-type 1)
- DENND1A (DENN domain containing 1A)
- ESR1 (estrogen receptor 1)
- KLK4 (kallikrein related peptidase 4)
- EPM2A (EPM2A glucan phosphatase, laforin)
- CLDN2 (claudin 2)
- AURKA (aurora kinase A)
- DNMT1 (DNA methyltransferase 1)
- CLU (clusterin)
- CCNE1 (cyclin E1)
- SPEN (spen family transcriptional repressor)
- RASSF1 (Ras association domain family member 1)
- CIP2A (cellular inhibitor of PP2A)
